Organism: Mus musculus
Source: miEAA, GO Annotations indirect mature

microRNAs (24):
mmu-let-7b-5p, mmu-let-7d-5p, mmu-miR-1192, mmu-miR-124-3p, mmu-miR-149-5p, mmu-miR-17-5p, mmu-miR-1958, mmu-miR-1971, mmu-miR-1981-5p, mmu-miR-19b-3p, mmu-miR-24-3p, mmu-miR-3092-3p, mmu-miR-3110-5p, mmu-miR-324-3p, mmu-miR-340-5p, mmu-miR-362-5p, mmu-miR-495-3p, mmu-miR-5125, mmu-miR-541-5p, mmu-miR-684, mmu-miR-696, mmu-miR-758-3p, mmu-miR-7b-5p, mmu-miR-9-5p

microRNA set: dopaminergic synapse (GO:0098691)
